Relations of Homo sapiens ALG11 in curated interaction databases, through Pathway Commons

ALG11 interacts with AKAP7 (BioGRID) [PMID 33961781]; C1orf210 (BioGRID) [PMID 33961781]; C3orf52 (BioGRID) [PMID 33961781]; CD3D (BioGRID) [PMID 33961781]; CD63 (BioGRID) [PMID 33961781]; CLEC12B (BioGRID) [PMID 33961781]; CSPG5 (BioGRID) [PMID 33961781]; DCT (BioGRID) [PMID 33961781]; DNAJC5B (BioGRID) [PMID 33961781]; EFNA2 (BioGRID) [PMID 33961781]; GLA (BioGRID) [PMID 33961781]; GP9 (BioGRID) [PMID 33961781]; GPM6B (BioGRID) [PMID 33961781]; HAUS7 (IntAct/BioGRID) [PMID 26186194, 28514442, 33961781]; HCST (BioGRID) [PMID 33961781]; HLA-DQA1 (BioGRID) [PMID 33961781]; ICOSLG (BioGRID) [PMID 33961781]; IGHM (BioGRID) [PMID 33961781]; IL17RA (BioGRID) [PMID 33961781]; IL31 (BioGRID) [PMID 33961781]; KCNE4 (BioGRID) [PMID 33961781]; KCNMB3 (BioGRID) [PMID 33961781]; KLRG2 (BioGRID) [PMID 33961781]; LDLRAD1 (BioGRID) [PMID 33961781]; LPAR1 (BioGRID) [PMID 33961781].
ALG11 interacts with LRRC25 (BioGRID) [PMID 33961781]; LY6H (BioGRID) [PMID 33961781]; MINDY2 (BioGRID) [PMID 26186194, 33961781]; NR3C1 (BioGRID) [PMID 31182584]; PI15 (BioGRID) [PMID 33961781]; PRKN (BioGRID) [PMID 35256949]; PTPRN (BioGRID) [PMID 33961781]; PVR (IntAct/BioGRID) [PMID 28514442, 33961781]; RAET1E (IntAct/BioGRID) [PMID 28514442, 33961781]; RAMP3 (BioGRID) [PMID 33961781]; RUSF1 (BioGRID) [PMID 33961781]; SGCA (BioGRID) [PMID 33961781]; SLC7A1 (BioGRID) [PMID 33961781]; SMPD1 (BioGRID) [PMID 26186194, 33961781]; SYP (BioGRID) [PMID 33961781]; TGFA (BioGRID) [PMID 33961781]; TGOLN2 (BioGRID) [PMID 35696571]; TMEM213 (IntAct/BioGRID) [PMID 28514442, 33961781]; TREML2 (BioGRID) [PMID 26186194]; TRIM67 (BioGRID) [PMID 36215168]; TSPAN10 (BioGRID) [PMID 33961781]; TSPAN15 (BioGRID) [PMID 33961781]; TSPAN2 (BioGRID) [PMID 33961781]; TSPAN31 (BioGRID) [PMID 33961781]; TSPAN5 (IntAct/BioGRID) [PMID 26186194, 28514442, 33961781].
ALG11 interacts with TSPAN8 (BioGRID) [PMID 33961781]; TTYH1 (BioGRID) [PMID 33961781]; TYROBP (BioGRID) [PMID 33961781]; UBE2G2 (IntAct) [PMID 17353931]; UPK1A (BioGRID) [PMID 33961781]; VIRMA (BioGRID) [PMID 29507755].